Organism: Homo sapiens
Source: Harmonizome dataset HMDB Metabolites of Enzymes
Set type: metabolite
Association: protein-metabolite associations by manual literature curation
Measurement: association by literature curation

Genes (34):
APOA1, APOA4, APOA5, APOB, APOC3, APOE, CD36, CEL, CES1, CETP, CPT1A, CPT1B, CPT2, DGAT1, DGAT2, LIPA, LIPC, LIPE, LIPF, LIPG, LPL, MGLL, MOGAT1, MOGAT2, MOGAT3,
MTTP, P4HB, PLB1, PNLIP, PNLIPRP1, PNLIPRP2, PNPLA3, PNPLA4, SLC27A1

Set: TG(20:1(11Z)/22:4(7Z,10Z,13Z,16Z)/20:3(5Z,8Z,11Z))
Link: http://www.hmdb.ca/metabolites/HMDB50700
